MP_ABNORMAL_SUSCEPTIBILITY_TO_HEARING_LOSS
Mus musculus, MSigDB 2026.2.Mm, Mammalian Phenotype Ontology

anomaly in the sensitivity to loss of hearing related to age or environmental factors

Exact source: MP:0006334

Members (41):
Abcb1a, Actb, Actg1, Adgrv1, Atp2b2, Barhl1, Cdh23, Chd7, Chrna9, Col1a1, Cs, Dmd, Fam136a, Fbxo2, Fign, Fscn2, Gjc3, Gpx1, Grid1, Kcnma1, Ldhb, Lrp2, Mrps5, Myd88, Myh9,
Myo7a, Ndp, Nfkb1, Ngfr, Oprl1, Parp1, Polg, Pou4f3, Ptprq, Slc1a3, Slc44a2, Smpx, Sod1, Tnfrsf11b, Trpv4, Usp53
